Set: ARHGAP27P1-BPTFP1-KPNA2P3
Species: Homo sapiens
Database: Enrichr library lncHUB lncRNA Co-Expression
Set type: genes whose expression correlates most with the named gene across public RNA-seq samples
Resource: https://amp.pharm.mssm.edu/lnchub/

Genes (100):
ABCA7 ACIN1 ADAT2 AGAP4 AGAP5 AGAP6 AP1G2 ARGLU1 ARHGAP27 ARHGEF1 ARL17A ATG16L2 CATSPER2 CCDC14 CCNL1 CCNL2 CCNT2 CDK5RAP3 CENATAC CEP95 CHKB-CPT1B DDX39B DMTF1 DNHD1 ENGASE
EWSR1 FAM193B FAM229A FANCA FNBP4 GGA3 GNRH1 GOLGA6L4 HNRNPH1 KHDC4 LENG8 LRRC37A LRRC37A2 LUC7L3 LY6G5B MSH5 MSH5-SAPCD1 NBEAL2 NFATC2IP NKTR NPIPB11 NPIPB12 NPIPB13 NPIPB2 NPIPB3
NPIPB4 NPIPB5 NPIPB6 NPIPB8 NPIPB9 OGT PAXBP1 PCGF3 PILRB PNISR POLG2 RBM25 RBM33 RBM39 RBM5 RBM6 RGL4 RNPC3 RSKR RSRP1 SIRT7 SRSF11 SRSF2 STX16 TARBP1
TBC1D3 TBC1D3B TBC1D3C TBC1D3D TBC1D3E TBC1D3G TBC1D3I TBC1D3K TCERG1 TEPSIN TIA1 TSSK3 TTLL3 TUBGCP6 UVSSA WDR27 ZNF121 ZNF169 ZNF207 ZNF224 ZNF26 ZNF276 ZNF514 ZNF700 ZNF789
